Organism: Mus musculus
Source: Alliance of Genome Resources curated wild-type expression
Aspect: anatomical structure

Genes expressed here (6):
- Emcn (endomucin): (TS23, immunohistochemistry) PMID:31808745
- Flt4 (FMS-like tyrosine kinase 4): (TS23, immunohistochemistry) PMID:31808745
- Lyve1: (TS26, immunohistochemistry) PMID:21181199; (TS26, immunohistochemistry) PMID:31808745; 8 more
- Pdpn (podoplanin): (TS26, immunohistochemistry) PMID:31808745; (TS24, immunohistochemistry) PMID:31808745
- Pecam1 (platelet/endothelial cell adhesion molecule 1): (TS23, immunohistochemistry) PMID:31808745
- Prox1 (prospero homeobox 1): (TS22, immunohistochemistry) PMID:31808745; (TS22, immunohistochemistry) PMID:21181199; 7 more

Structure: renal lymphatic
Identifier: EMAPA:36641
Parent terms: part of metanephros
Child terms with annotated genes: renal cortical lymphatics (1)
